Organism: Homo sapiens
Source: Harmonizome
curated annotations of genes with biological processes

## positive regulation of 3'-UTR-mediated mRNA stabilization
Genes: ELAVL4, LARP4B, RBM24, TENT4A, TENT4B

## cytoskeletal rearrangement involved in phagocytosis, engulfment
Genes: TIMD4

## positive regulation of neutrophil apoptotic process
Any process that activates or increases the frequency, rate, or extent of neutrophil apoptotic process. (Gene Ontology, GO_0033031)
Genes: ANXA1, HCAR2, PIK3CB, PIK3CD

## cellular response to heparin
Any process that results in a change in state or activity of a cell (in terms of movement, secretion, enzyme production, gene expression, etc.) as a result of a heparin stimulus. (Gene Ontology, GO_0071504)
Genes: AOC1, EGR1, SFRP1, SLIT2, SOX9

## nucleobase metabolic process
The chemical reactions and pathways involving a nucleobase, a nitrogenous base that is a constituent of a nucleic acid, e.g. the purines: adenine, guanine, hypoxanthine, xanthine and the pyrimidines: cytosine, uracil, thymine. (Gene Ontology, GO_0009112)
Genes: ADK, PRPS1, TTR

## growth plate cartilage morphogenesis
The process in which the anatomical structures of cartilage are generated and organized. (Gene Ontology, GO_0003422)
Genes: STC1

## regulation of phosphatidylcholine catabolic process
Any process that modulates the rate, frequency or extent of phosphatidylcholine catabolism. Phosphatidylcholine catabolic processes are the chemical reactions and pathways resulting in the breakdown of phosphatidylcholines, any of a class of glycerophospholipids in which the phosphatidyl group is esterified to the hydroxyl group of choline. (Gene Ontology, GO_0010899)
Genes: APOC1, LDLR, SCARB1

## regulation of eosinophil degranulation
Any process that modulates the frequency, rate, or extent of eosinophil degranulation. (Gene Ontology, GO_0043309)
Genes: CCR2, F2RL1, STX4

## response to macrophage colony-stimulating factor
Any process that results in a change in state or activity of a cell or an organism (in terms of movement, secretion, enzyme production, gene expression, etc.) as a result of a macrophage colony-stimulating factor stimulus. (Gene Ontology, GO_0036005)
Genes: CSF1R, DCSTAMP, FER, PDE1B, PDE2A

## ubiquinone biosynthetic process via 3,4-dihydroxy-5-polyprenylbenzoate
Genes: UBIAD1

## skeletal muscle satellite cell migration
The orderly movement of a skeletal muscle satellite cell from one site to another. Migration of these cells is a key step in the process of growth and repair of skeletal muscle cells. (Gene Ontology, GO_1902766)
Genes: RHOA, RHOC

## establishment of T cell polarity
The directed orientation of T cell signaling molecules and associated membrane rafts towards a chemokine gradient or a contact point with antigen presenting cell. (Gene Ontology, GO_0001768)
Genes: CCL19, CCL21, CCR7, CRTAM, SCRIB

## positive regulation of ERK5 cascade
Genes: ALKAL1, ALKAL2

## urea cycle
The sequence of reactions by which arginine is synthesized from ornithine, then cleaved to yield urea and regenerate ornithine. The overall reaction equation is NH3 + CO2 + aspartate + 3 ATP + 2 H2O = urea + fumarate + 2 ADP + 2 phosphate + AMP + diphosphate. (Gene Ontology, GO_0000050)
Genes: ASS1, CPS1, NAGS, OTC, SLC25A15, SLC25A2

## protein sulfation
The addition of a sulfate group as an ester to a protein amino acid. (Gene Ontology, GO_0006477)
Genes: CHST4, CHST5, HS3ST6, TPST1, TPST2, UST

## response to interleukin-8
Genes: EGR1

## uridine metabolic process
The chemical reactions and pathways involving uridine, uracil riboside, a ribonucleoside very widely distributed but occurring almost entirely as phosphoric esters in ribonucleotides and ribonucleic acids. (Gene Ontology, GO_0046108)
Genes: UPP1, UPP2

## mitigation of host antiviral defense response
Any process, either active or passive, by which a virus avoids or tolerates the effects of its host organism's defense(s). Host defenses may be induced by the presence of the virus or may be preformed (e.g. physical barriers). The host is defined as the larger of the organisms involved in a symbiotic interaction. (Gene Ontology, GO_0019049)
Genes: AKT1

## response to sucrose
Any process that results in a change in state or activity of a cell or an organism (in terms of movement, secretion, enzyme production, gene expression, etc.) as a result of a sucrose stimulus. (Gene Ontology, GO_0009744)
Genes: CALCRL, KHK

## C-5 methylation of cytosine
The covalent transfer of a methyl group to C-5 of cytosine in a DNA molecule. (Gene Ontology, GO_0090116)
Genes: DNMT3A, DNMT3B, DNMT3L

## left/right axis specification
The establishment, maintenance and elaboration of the left/right axis. The left/right axis is defined by a line that runs orthogonal to both the anterior/posterior and dorsal/ventral axes. Each side is defined from the viewpoint of the organism rather of the observer (as per anatomical axes). (Gene Ontology, GO_0070986)
Genes: CITED2, PITX2, PKD1L1, SETDB2

## D-gluconate metabolic process
The chemical reactions and pathways involving D-gluconate, the anion of D-gluconic acid, the aldonic acid derived from glucose. (Gene Ontology, GO_0019521)
Genes: IDNK, PGD

## positive regulation of cardioblast proliferation
Genes: PIM1

## cellular response to flavonoid
Genes: IP6K2

## cellular response to interleukin-11
Genes: SBNO2

## interleukin-27-mediated signaling pathway
A series of molecular signals initiated by the binding of interleukin-27 to a receptor on the surface of a cell, and ending with regulation of a downstream cellular process, e.g. transcription. (Gene Ontology, GO_0070106)
Genes: IL6ST, MX1, OAS1, OAS2, OASL, STAT1

## regulation of blood volume by renin-angiotensin
The process in which the renin-angiotensin system controls the rate of fluid intake and output into the blood. (Gene Ontology, GO_0002016)
Genes: ACE, AGT, AGTR1

## protein arginylation
The conjugation of arginine to the N-terminal aspartate or glutamate of a protein; required for the degradation of the protein via the ubiquitin pathway. (Gene Ontology, GO_0016598)
Genes: ATE1, LIAT1

## protoporphyrinogen IX metabolic process
The chemical reactions and pathways involving protoporphyrinogen IX, the specific substrate for the enzyme ferrochelatase, which catalyzes the insertion of iron to form protoheme. It is probably also the substrate for chlorophyll formation. (Gene Ontology, GO_0046501)
Genes: CPOX, FECH

## lipid ubiquitination
Genes: RNF213


Collection: GO Biological Process Annotations 2023
